Organism: Caenorhabditis elegans
Source: Gene Ontology annotations
Aspect: biological process
Evidence codes: IBA biological aspect of ancestor; IMP mutant phenotype

Genes annotated directly (3):
- tsg-101 (Tumor susceptibility gene 101 protein): involved in, IMP PMID:17895996
- mvb-12 (Multivesicular body subunit 12A): involved in, IMP PMID:17895996; IBA
- sand-1 (Vacuolar fusion protein MON1 homolog): involved in, IBA

GO term: endosome to lysosome transport via multivesicular body sorting pathway
The directed movement of substances from endosomes to lysosomes by a pathway in which molecules are sorted into multivesicular bodies, which then fuse with the lysosome.
Identifier: GO:0032510
Synonyms: endosome to lysosome transport via MVB sorting pathway
Parent terms: is a endosome to lysosome transport; is a endosome transport via multivesicular body sorting pathway
